GO term: kidney morphogenesis
Species: Canis lupus familiaris
Database: Gene Ontology annotations
Description: Morphogenesis of a kidney. A kidney is an organ that filters the blood and excretes the end products of body metabolism in the form of urine.
Identifier: GO:0060993
Parent terms: is a animal organ morphogenesis; part of kidney development
Child terms with annotated genes: metanephros morphogenesis (15); regulation of kidney size (1); kidney rudiment formation (1); nephron morphogenesis (23)
Aspect: biological process
Evidence codes: IBA biological aspect of ancestor; IEA electronic annotation

Genes annotated directly (2):
- SOX4 (SRY-box transcription factor 4): involved in, IEA
- NPHP3 (nephrocystin 3): involved in, IBA; IEA

Further genes annotated to more specific terms (26):
BMP4, CALB1, FGF1, FOXJ1, GATA3, GDNF, GREM1, HES5, HS3ST3A1, IRX3, KIF26B, LGR4, LHX1, LOC489516, LRRK2, NOG, OSR1, PAX8, PKD2, SALL1, SIX2, SMO, SOX9, WNK4, WNT11,
WT1
